pre-miRNA processing (GO:0031054)
Caenorhabditis elegans, WormEnrichr library Coexpression Predicted GO Biological Process 2018

Set type: genes predicted for the term from their co-expression with genes already linked to it

Genes (95):
ani-1, apc-1, aph-1, apr-1, aptf-3, ari-1.4, aspm-1, athp-2, bmk-1, cdk-1, cku-70, crml-1, drp-1, dsh-2, efl-1, emb-5, ergo-1, eri-1, fzy-1, gld-3, glp-1, gon-14, gon-4, hcf-1, hcp-1,
hcp-6, him-1, him-17, hira-1, hsr-9, icp-1, ifet-1, imb-2, isw-1, lem-4, lex-1, lin-35, mcm-10, mcm-4, mcm-7, meg-2, mel-28, mes-4, mre-11, mus-101, nasp-2, ndc-80, nfi-1, nmy-2, nop-1,
npp-10, npp-14, npp-15, npp-21, npp-5, npp-6, orc-1, orc-5, pash-1, patr-1, pcn-1, plk-1, pold-1, pole-1, prp-8, rad-50, rcor-1, rnr-1, rpa-1, scc-1, sftb-1, sin-3, skp-1, slx-1, smc-4,
smgl-2, spd-5, spt-16, spt-5, srgp-1, swsn-2.2, T16G12.6, tbcd-1, tdp-1, tim-1, tlk-1, ubq-1, ubr-5, ulp-1, vrk-1, wee-1.3, xpo-1, zen-4, zyg-12, zyg-9
